Organism: Mus musculus
Source: MSigDB 2026.2.Mm, GO biological process

Members (51):
- Ada (adenosine deaminase)
- Adk (adenosine kinase)
- Adsl (adenylosuccinate lyase)
- Adss1 (adenylosuccinate synthase 1)
- Adss2 (adenylosuccinate synthase 2)
- Ampd1 (adenosine monophosphate deaminase 1)
- Ampd2 (adenosine monophosphate deaminase 2)
- Ampd3 (adenosine monophosphate deaminase 3)
- Aprt (adenine phosphoribosyl transferase)
- Atic (5-aminoimidazole-4-carboxamide ribonucleotide formyltransferase/IMP cyclohydrolase)
- Cad (carbamoyl-phosphate synthetase 2, aspartate transcarbamylase, and dihydroorotase)
- Cda (cytidine deaminase)
- Dck (deoxycytidine kinase)
- Dctd (dCMP deaminase)
- Dguok (deoxyguanosine kinase)
- Dhodh (dihydroorotate dehydrogenase)
- Dut (deoxyuridine triphosphatase)
- Entpd8 (ectonucleoside triphosphate diphosphohydrolase 8)
- Gart (phosphoribosylglycinamide formyltransferase)
- Gmpr (guanosine monophosphate reductase)
- Gmpr2 (guanosine monophosphate reductase 2)
- Gmps (guanine monophosphate synthetase)
- Hprt1 (hypoxanthine phosphoribosyltransferase 1)
- Impdh1 (inosine monophosphate dehydrogenase 1)
- Impdh2 (inosine monophosphate dehydrogenase 2)
- Nme1 (NME/NM23 nucleoside diphosphate kinase 1)
- Nme2 (NME/NM23 nucleoside diphosphate kinase 2)
- Nme3 (NME/NM23 nucleoside diphosphate kinase 3)
- Nudt2 (nudix hydrolase 2)
- Paics (phosphoribosylaminoimidazole carboxylase, phosphoribosylaminoribosylaminoimidazole, succinocarboxamide synthetase)
- Pfas (phosphoribosylformylglycinamidine synthase (FGAR amidotransferase))
- Pnp (purine-nucleoside phosphorylase)
- Ppat (phosphoribosyl pyrophosphate amidotransferase)
- Prps1 (phosphoribosyl pyrophosphate synthetase 1)
- Prps1l1 (phosphoribosyl pyrophosphate synthetase 1-like 1)
- Prps1l3 (phosphoribosyl pyrophosphate synthetase 1-like 3)
- Prps2 (phosphoribosyl pyrophosphate synthetase 2)
- Rfk (riboflavin kinase)
- Rrm1 (ribonucleotide reductase M1)
- Rrm2 (ribonucleotide reductase M2)
- Shmt1 (serine hydroxymethyltransferase 1 (soluble))
- Tk1 (thymidine kinase 1)
- Tk2 (thymidine kinase 2, mitochondrial)
- Tyms (thymidylate synthase)
- Uck1 (uridine-cytidine kinase 1)
- Uck2 (uridine-cytidine kinase 2)
- Uckl1 (uridine-cytidine kinase 1-like 1)
- Umps (uridine monophosphate synthetase)
- Upp1 (uridine phosphorylase 1)
- Upp2 (uridine phosphorylase 2)
- Uprt (uracil phosphoribosyltransferase)

Gene list: GOBP_NUCLEOSIDE_MONOPHOSPHATE_BIOSYNTHETIC_PROCESS
nucleoside monophosphate biosynthetic process
Exact source: GO:0009124
